# histone H4K12 deacetylase activity, hydrolytic mechanism

Organism: Schizosaccharomyces pombe
Source: Gene Ontology annotations
Aspect: molecular function
Evidence codes: EXP inferred from experiment; IDA direct assay

Catalysis of the reaction: histone H4 N6-acetyl-L-lysine (position 12) + H2O = histone H4 L-lysine (position 12) + acetate. This reaction represents the removal of an acetyl group from lysine at position 12 of the histone H4 protein.

Genes annotated directly (1):
- clr6 (class 1 histone deacetylase Clr6): enables, EXP PMID:12773392; IDA PMID:37459529

Identifier: GO:0140937
Synonyms: histone deacetylase activity (H4-K12 specific); histone H4-K12 deacetylase activity
Parent terms: is a histone H4K deacetylase activity; is a histone deacetylase activity, hydrolytic mechanism
